Organism: Homo sapiens
Source: Harmonizome dataset Pathway Commons Protein-Protein Interactions
Set type: interacting protein
Association: protein-protein associations from low-throughput or high-throughput protein-protein interaction data
Measurement: association by data aggregation

Genes (6):
ABL1, GRB2, NRF1, SFN, SMAD2, UBC

Gene list: ST5
suppression of tumorigenicity 5. This gene was identified by its ability to suppress the tumorigenicity of Hela cells in nude mice. The protein encoded by this gene contains a C-terminal region that shares similarity with the Rab 3 family of small GTP binding proteins. This protein preferentially binds to the SH3 domain of c-Abl kinase, and acts as a regulator of MAPK1/ERK2 kinase, which may contribute to its ability to reduce the tumorigenic phenotype in cells. Three alternatively spliced transcript variants of this gene encoding distinct isoforms are identified. [provided by RefSeq, Jul 2008] (NCBI Entrez Gene Database, 6764)
Link: http://www.ncbi.nlm.nih.gov/gene/6764
